Disease: mitochondrial DNA depletion syndrome-21
Species: Saccharomyces cerevisiae S288C
Database: Alliance of Genome Resources disease annotations
Description: A mitochondrial DNA depletion syndrome that is characterized by ptosis, ophthalmoparesis, and myopathic limb weakness, as well as variable hepatopathy and altered T-lymphocyte profiles and that has material basis in homozygous or compound heterozygous mutation in the GUK1 gene, which encodes guanylate kinase-1, on chromosome 1q42.
Identifier: DOID:0051029
Synonyms: MTDPS21
Parent terms: is a mitochondrial DNA depletion syndrome
Evidence codes: IEA electronic annotation

Associated genes (1):
- GUK1 (guanylate kinase): implicated via orthology, IEA based on GUK1 (Hsa)
